female infertility due to oocyte meiotic arrest
Homo sapiens, GenCC gene-disease validity submissions

Identifier: MONDO:0044626

Genes (17):
- CDC20 (cell division cycle 20): supportive (autosomal recessive, Orphanet) PMID:32666501 PMID:33683667
- CHEK1 (checkpoint kinase 1): supportive (autosomal recessive, Orphanet) PMID:33953335
- FBXO43 (F-box protein 43): supportive (autosomal recessive, Orphanet) PMID:34052850
- KPNA7 (karyopherin subunit alpha 7): supportive (autosomal recessive, Orphanet) PMID:36647821
- MOS (MOS proto-oncogene, serine/threonine kinase): supportive (autosomal recessive, Orphanet) PMID:34779126 PMID:34997960
- NLRP2 (NLR family pyrin domain containing 2): supportive (autosomal recessive, Orphanet) PMID:30877238
- NLRP5 (NLR family pyrin domain containing 5): supportive (autosomal recessive, Orphanet) PMID:35946397
- NLRP7 (NLR family pyrin domain containing 7): supportive (autosomal recessive, Orphanet) PMID:37148315
- OOEP (oocyte expressed protein): moderate (autosomal recessive, PanelApp Australia) PMID:18804437 PMID:29574422
- PADI6 (peptidyl arginine deiminase 6): supportive (autosomal recessive, Orphanet) PMID:27545678
- PANX1 (pannexin 1): supportive (autosomal recessive, Orphanet) PMID:33495594
- PATL2 (PAT1 homolog 2): supportive (autosomal recessive, Orphanet) PMID:28965849
- TLE6 (TLE family member 6, subcortical maternal complex member): supportive (autosomal recessive, Orphanet) PMID:26537248
- TRIP13 (thyroid hormone receptor interactor 13): moderate (autosomal recessive, Franklin by Genoox)
- TUBB8 (tubulin beta 8 class VIII): supportive (autosomal recessive, Orphanet) PMID:26789871
- WEE2 (WEE2 oocyte meiosis inhibiting kinase): supportive (autosomal recessive, Orphanet) PMID:29606300
- ZFP36L2 (ZFP36 like 2 zinc finger CCCH-type): supportive (autosomal recessive, Orphanet) PMID:34611029
